GO term: aggrephagy
Species: Sus scrofa
Database: Gene Ontology annotations
Description: The selective degradation of protein aggregates by macroautophagy.
Identifier: GO:0035973
Parent terms: is a macroautophagy
Aspect: biological process
Evidence codes: IBA biological aspect of ancestor; IEA electronic annotation

Genes annotated directly (5):
- SQSTM1 (sequestosome 1): involved in, IBA; IEA
- UBQLN1 (ubiquilin 1): involved in, IEA
- WDFY3 (WD repeat and FYVE domain containing 3): involved in, IBA; IEA
- MAP1LC3C (microtubule associated protein 1 light chain 3 gamma): involved in, IEA
- ATG5 (autophagy related 5): involved in, IBA; IEA

Genes annotated directly: involved in, IBA (4):
ATG4A, ATG4B, ATG4C, ATG4D
